Gene set: distal lower limb muscle weakness
Species: Homo sapiens
Database: Harmonizome dataset HPO Gene-Disease Associations
Description: Reduced strength of the distal musculature of the legs. (Human Phenotype Ontology, HP_0009053)
Link: http://compbio.charite.de/hpoweb/showterm?id=HP:0009053
Set type: phenotype
Association: gene-phenotype associations by mapping disease genes to disease phenotypes
Measurement: association by data aggregation

Genes (9):
- FGD4 (FYVE, RhoGEF and PH domain containing 4)
- HSPB1 (heat shock protein family B (small) member 1)
- HSPB3 (heat shock protein family B (small) member 3)
- HSPB8 (heat shock protein family B (small) member 8)
- LMNA (lamin A/C)
- PNPLA6 (patatin like domain 6, lysophospholipase)
- TCAP (titin-cap)
- TPM3 (tropomyosin 3)
- TRPV4 (transient receptor potential cation channel subfamily V member 4)
